microRNA set: Neuroactive ligand-receptor interaction
Species: Homo sapiens
Database: miEAA, KEGG mature

microRNAs (1634):
hsa-miR-26a-2-3p, hsa-miR-7843-3p, hsa-miR-2861, hsa-miR-1276, hsa-miR-548ac, hsa-miR-4690-3p, hsa-miR-2467-5p, hsa-let-7d-5p, hsa-miR-365a-3p, hsa-miR-28-5p, hsa-miR-335-3p, hsa-miR-219a-5p, hsa-miR-144-3p, hsa-miR-4423-3p, hsa-miR-6798-3p, hsa-miR-4711-3p, hsa-miR-8086, hsa-miR-6819-3p, hsa-miR-4740-5p, hsa-miR-369-3p, hsa-miR-122-5p, hsa-miR-3160-5p, hsa-miR-4524a-3p, hsa-miR-208a-3p, hsa-miR-3691-3p,
hsa-miR-3529-5p, hsa-miR-100-3p, hsa-miR-3125, hsa-miR-27b-3p, hsa-miR-7150, hsa-miR-502-3p, hsa-let-7f-5p, hsa-miR-548au-3p, hsa-miR-4701-5p, hsa-miR-7158-5p, hsa-miR-889-3p, hsa-miR-6737-3p, hsa-miR-6848-5p, hsa-miR-7110-5p, hsa-miR-1323, hsa-miR-3924, hsa-miR-1229-3p, hsa-miR-548h-5p, hsa-miR-196a-3p, hsa-miR-4695-5p, hsa-miR-6845-5p, hsa-miR-4325, hsa-miR-554, hsa-miR-940, hsa-miR-9-5p,
hsa-miR-6513-3p, hsa-miR-4437, hsa-miR-4645-5p, hsa-miR-4762-5p, hsa-miR-208b-3p, hsa-miR-4775, hsa-miR-323b-5p, hsa-miR-4310, hsa-miR-8069, hsa-miR-4712-5p, hsa-miR-379-5p, hsa-miR-4479, hsa-miR-2682-5p, hsa-miR-6891-5p, hsa-miR-5186, hsa-miR-4686, hsa-miR-3912-3p, hsa-miR-2276-3p, hsa-miR-4779, hsa-miR-4787-3p, hsa-miR-183-5p, hsa-miR-6768-5p, hsa-miR-4326, hsa-miR-1227-3p, hsa-miR-5001-3p,
hsa-miR-3121-5p, hsa-miR-4784, hsa-miR-5681a, hsa-miR-6832-3p, hsa-miR-4273, hsa-miR-605-5p, hsa-miR-4789-5p, hsa-miR-6790-3p, hsa-miR-625-5p, hsa-miR-3925-3p, hsa-miR-103a-3p, hsa-miR-4504, hsa-miR-33a-5p, hsa-miR-548y, hsa-miR-6781-3p, hsa-miR-6505-3p, hsa-miR-495-5p, hsa-miR-130b-3p, hsa-miR-659-3p, hsa-miR-3652, hsa-miR-4710, hsa-miR-1207-5p, hsa-miR-6825-5p, hsa-miR-1184, hsa-miR-99b-3p,
hsa-miR-636, hsa-miR-548am-3p, hsa-miR-629-5p, hsa-miR-196a-5p, hsa-miR-519d-3p, hsa-miR-302e, hsa-miR-6736-5p, hsa-miR-642a-5p, hsa-miR-197-3p, hsa-miR-4528, hsa-miR-508-5p, hsa-miR-675-5p, hsa-miR-211-5p, hsa-miR-513b-5p, hsa-miR-513a-3p, hsa-miR-199a-5p, hsa-miR-4497, hsa-miR-483-5p, hsa-miR-525-5p, hsa-miR-612, hsa-miR-3665, hsa-miR-3679-3p, hsa-miR-548ae-5p, hsa-miR-4311, hsa-miR-744-5p,
hsa-miR-517-5p, hsa-miR-5692a, hsa-miR-6737-5p, hsa-miR-29b-3p, hsa-miR-3678-3p, hsa-miR-140-3p, hsa-miR-1468-3p, hsa-miR-3116, hsa-miR-6780b-5p, hsa-miR-4476, hsa-miR-19b-2-5p, hsa-miR-3689a-5p, hsa-miR-6862-3p, hsa-miR-1193, hsa-miR-17-5p, hsa-miR-378j, hsa-miR-583, hsa-miR-4659a-5p, hsa-miR-2355-3p, hsa-miR-1270, hsa-miR-4731-5p, hsa-miR-6894-3p, hsa-miR-6732-3p, hsa-miR-8060, hsa-miR-4292,
hsa-miR-6776-5p, hsa-miR-4722-5p, hsa-miR-6839-3p, hsa-miR-6756-3p, hsa-miR-6820-3p, hsa-miR-3614-5p, hsa-miR-7974, hsa-miR-10a-5p, hsa-miR-4687-5p, hsa-miR-3945, hsa-miR-6831-5p, hsa-miR-548f-3p, hsa-miR-138-5p, hsa-miR-4747-3p, hsa-miR-1910-3p, hsa-miR-548g-5p, hsa-miR-4433b-5p, hsa-miR-431-5p, hsa-miR-494-5p, hsa-miR-1185-1-3p, hsa-miR-1827, hsa-miR-19a-5p, hsa-miR-4478, hsa-miR-2052, hsa-miR-3122,
hsa-miR-6832-5p, hsa-miR-424-3p, hsa-miR-3915, hsa-miR-1305, hsa-miR-192-5p, hsa-miR-4505, hsa-miR-6771-3p, hsa-miR-2392, hsa-miR-3675-3p, hsa-miR-4252, hsa-miR-6858-3p, hsa-miR-500a-3p, hsa-miR-4296, hsa-miR-6880-5p, hsa-miR-497-5p, hsa-miR-548e-3p, hsa-miR-633, hsa-miR-6855-3p, hsa-miR-331-3p, hsa-miR-3134, hsa-miR-4753-3p, hsa-miR-3929, hsa-miR-152-3p, hsa-miR-5007-5p, hsa-miR-6794-3p,
hsa-miR-367-3p, hsa-miR-6817-3p, hsa-miR-877-5p, hsa-miR-92a-3p, hsa-miR-496, hsa-miR-6803-5p, hsa-miR-8078, hsa-miR-7160-5p, hsa-miR-548j-5p, hsa-miR-4793-5p, hsa-miR-7973, hsa-miR-361-3p, hsa-miR-514b-5p, hsa-miR-3657, hsa-miR-4520-2-3p, hsa-miR-6745, hsa-miR-8054, hsa-miR-1284, hsa-miR-548an, hsa-miR-345-3p, hsa-miR-5692c, hsa-miR-491-3p, hsa-miR-134-5p, hsa-miR-6888-5p, hsa-miR-561-5p,
hsa-miR-4531, hsa-miR-6732-5p, hsa-miR-331-5p, hsa-miR-6829-3p, hsa-miR-6515-3p, hsa-miR-4520-3p, hsa-miR-6764-3p, hsa-miR-6885-5p, hsa-miR-513c-5p, hsa-miR-8079, hsa-miR-2117, hsa-miR-5088-3p, hsa-miR-548k, hsa-miR-130b-5p, hsa-miR-1294, hsa-miR-4683, hsa-miR-6788-5p, hsa-miR-92a-2-5p, hsa-miR-1298-5p, hsa-miR-550a-5p, hsa-miR-4441, hsa-miR-4695-3p, hsa-miR-6133, hsa-miR-4257, hsa-miR-1238-5p,
hsa-miR-363-5p, hsa-miR-29b-2-5p, hsa-miR-4797-3p, hsa-miR-1178-5p, hsa-miR-200a-3p, hsa-miR-4668-3p, hsa-miR-4308, hsa-miR-4766-5p, hsa-miR-593-3p, hsa-miR-7152-3p, hsa-miR-3935, hsa-miR-874-5p, hsa-miR-6792-5p, hsa-miR-617, hsa-miR-4632-5p, hsa-miR-6729-3p, hsa-miR-548az-3p, hsa-miR-657, hsa-miR-301a-5p, hsa-miR-5194, hsa-miR-4727-5p, hsa-miR-6821-3p, hsa-miR-3170, hsa-miR-652-3p, hsa-miR-3976,
hsa-let-7a-5p, hsa-miR-548i, hsa-miR-5582-3p, hsa-miR-4699-5p, hsa-miR-590-5p, hsa-miR-877-3p, hsa-miR-4756-3p, hsa-miR-6844, hsa-miR-34c-5p, hsa-miR-6888-3p, hsa-let-7b-5p, hsa-miR-6835-5p, hsa-miR-6852-3p, hsa-miR-19b-1-5p, hsa-miR-6885-3p, hsa-miR-4653-5p, hsa-miR-7152-5p, hsa-miR-1258, hsa-miR-519d-5p, hsa-miR-4649-3p, hsa-miR-126-5p, hsa-miR-3655, hsa-miR-221-5p, hsa-miR-887-5p, hsa-miR-499a-3p,
hsa-miR-5586-3p, hsa-miR-409-5p, hsa-miR-106b-5p, hsa-miR-676-3p, hsa-miR-4732-3p, hsa-miR-6761-5p, hsa-miR-4457, hsa-miR-3123, hsa-miR-5683, hsa-miR-216b-5p, hsa-miR-3672, hsa-miR-508-3p, hsa-miR-3614-3p, hsa-miR-183-3p, hsa-miR-4769-3p, hsa-miR-548av-5p, hsa-miR-519e-3p, hsa-miR-371a-5p, hsa-miR-424-5p, hsa-miR-3934-3p, hsa-miR-4663, hsa-miR-3910, hsa-miR-362-5p, hsa-miR-3916, hsa-miR-6867-5p,
hsa-miR-3140-5p, hsa-miR-224-5p, hsa-miR-524-3p, hsa-miR-6797-5p, hsa-miR-520a-5p, hsa-miR-599, hsa-miR-548aj-5p, hsa-miR-1298-3p, hsa-miR-3194-3p, hsa-miR-374c-5p, hsa-miR-511-3p, hsa-miR-182-5p, hsa-miR-190b-5p, hsa-miR-188-5p, hsa-miR-3182, hsa-miR-96-5p, hsa-miR-1236-3p, hsa-miR-504-5p, hsa-miR-181b-3p, hsa-miR-675-3p, hsa-miR-6836-3p, hsa-miR-30c-1-3p, hsa-miR-122b-5p, hsa-miR-6134, hsa-miR-671-5p,
hsa-miR-365a-5p, hsa-miR-128-3p, hsa-miR-143-3p, hsa-miR-3152-5p, hsa-miR-4723-3p, hsa-miR-6848-3p, hsa-miR-148a-5p, hsa-miR-644a, hsa-miR-30e-5p, hsa-miR-6790-5p, hsa-miR-4679, hsa-miR-1262, hsa-miR-1908-5p, hsa-miR-451b, hsa-miR-6770-5p, hsa-miR-4328, hsa-miR-15a-5p, hsa-miR-3663-5p, hsa-miR-5089-5p, hsa-miR-6796-3p, hsa-miR-374b-5p, hsa-miR-584-5p, hsa-miR-4436b-3p, hsa-miR-4446-5p, hsa-miR-99a-5p,
hsa-miR-301a-3p, hsa-miR-6791-3p, hsa-miR-6758-3p, hsa-miR-4488, hsa-miR-4745-5p, hsa-miR-1255a, hsa-miR-4758-5p, hsa-miR-204-5p, hsa-miR-562, hsa-miR-4677-3p, hsa-miR-3692-5p, hsa-miR-650, hsa-miR-106a-5p, hsa-miR-4533, hsa-miR-6886-3p, hsa-miR-4322, hsa-miR-922, hsa-miR-6857-3p, hsa-miR-6734-3p, hsa-miR-629-3p, hsa-miR-548j-3p, hsa-miR-548a-3p, hsa-miR-4793-3p, hsa-miR-452-5p, hsa-miR-6781-5p,
hsa-miR-1273h-5p, hsa-miR-4670-3p, hsa-miR-378a-5p, hsa-miR-1-3p, hsa-miR-4762-3p, hsa-miR-4767, hsa-miR-4726-3p, hsa-miR-6508-3p, hsa-miR-2355-5p, hsa-miR-4317, hsa-miR-3909, hsa-miR-6791-5p, hsa-miR-3128, hsa-miR-548aq-3p, hsa-miR-330-3p, hsa-miR-4491, hsa-miR-548ah-5p, hsa-miR-4448, hsa-miR-1263, hsa-miR-651-3p, hsa-miR-103b, hsa-miR-4464, hsa-miR-3927-5p, hsa-miR-338-5p, hsa-miR-6827-3p,
hsa-miR-6813-3p, hsa-miR-532-5p, hsa-miR-558, hsa-miR-1260b, hsa-miR-6722-5p, hsa-miR-6822-5p, hsa-miR-4768-3p, hsa-miR-5003-3p, hsa-miR-6818-3p, hsa-miR-4515, hsa-miR-6800-5p, hsa-miR-191-3p, hsa-miR-106a-3p, hsa-miR-637, hsa-miR-6083, hsa-miR-3120-5p, hsa-miR-487b-5p, hsa-miR-4699-3p, hsa-miR-4665-5p, hsa-miR-556-3p, hsa-miR-515-5p, hsa-miR-3202, hsa-miR-4782-3p, hsa-miR-548ad-5p, hsa-miR-4484,
hsa-miR-3667-3p, hsa-miR-4790-3p, hsa-miR-3609, hsa-miR-3154, hsa-miR-6733-5p, hsa-miR-16-5p, hsa-miR-6890-5p, hsa-miR-572, hsa-miR-302a-5p, hsa-miR-3943, hsa-miR-362-3p, hsa-miR-449c-5p, hsa-miR-3658, hsa-miR-1247-5p, hsa-miR-6833-5p, hsa-miR-4329, hsa-miR-8059, hsa-miR-3190-5p, hsa-miR-5007-3p, hsa-miR-153-5p, hsa-miR-6742-5p, hsa-miR-219b-3p, hsa-miR-3622a-5p, hsa-miR-374a-5p, hsa-miR-103a-2-5p,
hsa-miR-655-3p, hsa-miR-607, hsa-miR-7153-3p, hsa-miR-4503, hsa-miR-3130-5p, hsa-miR-548aa, hsa-miR-377-3p, hsa-miR-382-3p, hsa-miR-6772-3p, hsa-miR-4761-3p, hsa-miR-8070, hsa-miR-4781-3p, hsa-miR-3666, hsa-miR-149-5p, hsa-miR-6798-5p, hsa-miR-580-5p, hsa-miR-5008-3p, hsa-miR-4709-5p, hsa-miR-548ay-5p, hsa-miR-151a-3p, hsa-miR-4669, hsa-miR-3671, hsa-miR-4423-5p, hsa-miR-6814-5p, hsa-miR-4513,
hsa-miR-559, hsa-miR-3177-3p, hsa-miR-769-5p, hsa-miR-520g-3p, hsa-miR-5197-3p, hsa-miR-567, hsa-miR-1245a, hsa-miR-1252-5p, hsa-miR-7151-5p, hsa-miR-301b-3p, hsa-miR-664a-3p, hsa-miR-6850-3p, hsa-miR-6769b-3p, hsa-miR-4804-5p, hsa-miR-7154-3p, hsa-miR-6800-3p, hsa-miR-483-3p, hsa-miR-3194-5p, hsa-miR-1237-3p, hsa-miR-222-5p, hsa-miR-24-3p, hsa-miR-4482-5p, hsa-miR-6739-3p, hsa-miR-3973, hsa-miR-466,
hsa-miR-34b-3p, hsa-miR-8087, hsa-miR-8085, hsa-miR-4783-5p, hsa-miR-1292-3p, hsa-miR-6769b-5p, hsa-miR-548s, hsa-miR-3127-3p, hsa-miR-6751-3p, hsa-miR-548am-5p, hsa-miR-202-5p, hsa-miR-323a-3p, hsa-miR-4473, hsa-miR-3975, hsa-miR-330-5p, hsa-miR-6165, hsa-miR-1324, hsa-miR-6889-3p, hsa-miR-6728-3p, hsa-miR-4667-5p, hsa-miR-943, hsa-miR-23b-3p, hsa-miR-5590-5p, hsa-miR-4312, hsa-miR-216a-5p,
hsa-miR-363-3p, hsa-miR-548as-5p, hsa-miR-548ap-5p, hsa-miR-423-3p, hsa-miR-6766-3p, hsa-miR-6505-5p, hsa-miR-587, hsa-miR-1295a, hsa-miR-3616-5p, hsa-miR-6742-3p, hsa-miR-4456, hsa-miR-5580-3p, hsa-miR-4268, hsa-miR-377-5p, hsa-miR-8068, hsa-miR-6769a-5p, hsa-miR-136-3p, hsa-miR-6760-5p, hsa-miR-219a-1-3p, hsa-miR-6860, hsa-miR-744-3p, hsa-miR-411-3p, hsa-miR-4487, hsa-miR-147a, hsa-miR-4778-3p,
hsa-miR-498-5p, hsa-miR-5589-5p, hsa-miR-873-3p, hsa-miR-548aw, hsa-miR-9500, hsa-miR-5189-5p, hsa-miR-1248, hsa-miR-6127, hsa-miR-3126-5p, hsa-miR-5706, hsa-miR-3187-3p, hsa-miR-3919, hsa-miR-4671-3p, hsa-miR-4463, hsa-miR-1179, hsa-miR-3118, hsa-miR-4666a-5p, hsa-miR-4742-5p, hsa-miR-3179, hsa-miR-3119, hsa-miR-499a-5p, hsa-miR-1271-3p, hsa-miR-6828-3p, hsa-miR-6868-5p, hsa-miR-20a-3p,
hsa-miR-8075, hsa-miR-137-3p, hsa-miR-4477b, hsa-miR-6509-3p, hsa-miR-3681-3p, hsa-miR-320d, hsa-miR-5697, hsa-miR-6838-5p, hsa-miR-6720-3p, hsa-miR-29c-3p, hsa-miR-4420, hsa-miR-500a-5p, hsa-miR-5695, hsa-miR-889-5p, hsa-miR-1264, hsa-miR-5581-5p, hsa-miR-425-5p, hsa-miR-2110, hsa-miR-3613-3p, hsa-miR-4673, hsa-miR-8063, hsa-miR-302a-3p, hsa-miR-4778-5p, hsa-miR-6738-5p, hsa-miR-4467,
hsa-miR-6877-3p, hsa-miR-3651, hsa-miR-4471, hsa-miR-4510, hsa-miR-6780a-5p, hsa-miR-452-3p, hsa-miR-6895-3p, hsa-miR-3619-5p, hsa-miR-3129-3p, hsa-miR-4728-3p, hsa-miR-548bb-3p, hsa-miR-4763-5p, hsa-miR-133b, hsa-miR-500b-3p, hsa-miR-514b-3p, hsa-miR-5787, hsa-miR-6760-3p, hsa-miR-767-3p, hsa-miR-5587-5p, hsa-miR-3161, hsa-miR-5689, hsa-miR-6799-5p, hsa-miR-6721-5p, hsa-let-7b-3p, hsa-miR-26a-1-3p,
hsa-miR-590-3p, hsa-miR-4424, hsa-miR-5703, hsa-miR-525-3p, hsa-miR-186-5p, hsa-miR-190a-5p, hsa-miR-4659a-3p, hsa-miR-4652-3p, hsa-miR-4639-3p, hsa-miR-605-3p, hsa-miR-6875-5p, hsa-miR-616-5p, hsa-miR-6727-3p, hsa-miR-6777-3p, hsa-miR-524-5p, hsa-miR-5581-3p, hsa-miR-8066, hsa-miR-223-5p, hsa-miR-6867-3p, hsa-miR-4735-5p, hsa-miR-6729-5p, hsa-miR-15b-5p, hsa-miR-4270, hsa-miR-1275, hsa-miR-6500-5p,
hsa-miR-520c-3p, hsa-miR-6871-5p, hsa-miR-520b-3p, hsa-miR-4716-3p, hsa-miR-6855-5p, hsa-miR-7977, hsa-miR-520a-3p, hsa-miR-5010-3p, hsa-miR-3156-3p, hsa-miR-25-3p, hsa-miR-3184-3p, hsa-miR-548aq-5p, hsa-miR-1261, hsa-miR-6743-3p, hsa-miR-548w, hsa-miR-6780a-3p, hsa-miR-10b-5p, hsa-miR-1271-5p, hsa-miR-4433b-3p, hsa-miR-770-5p, hsa-miR-26a-5p, hsa-miR-4518, hsa-miR-6733-3p, hsa-miR-3689e, hsa-miR-8077,
hsa-miR-34a-5p, hsa-miR-664a-5p, hsa-miR-4301, hsa-miR-329-5p, hsa-miR-337-3p, hsa-miR-4696, hsa-miR-5690, hsa-miR-6895-5p, hsa-miR-593-5p, hsa-miR-101-3p, hsa-miR-135b-3p, hsa-miR-487a-5p, hsa-miR-3201, hsa-miR-6870-5p, hsa-miR-3685, hsa-miR-4290, hsa-miR-5011-3p, hsa-miR-6804-5p, hsa-miR-371b-3p, hsa-let-7a-3p, hsa-miR-6787-3p, hsa-miR-5691, hsa-miR-8072, hsa-miR-5699-5p, hsa-miR-365b-3p,
hsa-miR-6777-5p, hsa-miR-526b-3p, hsa-miR-4432, hsa-miR-3661, hsa-miR-548av-3p, hsa-miR-4452, hsa-miR-30b-5p, hsa-miR-653-3p, hsa-miR-4458, hsa-miR-6818-5p, hsa-miR-3612, hsa-miR-1307-3p, hsa-miR-548c-3p, hsa-miR-4319, hsa-miR-4330, hsa-miR-619-5p, hsa-miR-548ar-5p, hsa-miR-8080, hsa-miR-4265, hsa-miR-3529-3p, hsa-miR-6738-3p, hsa-miR-148b-5p, hsa-miR-6747-5p, hsa-miR-454-3p, hsa-miR-4716-5p,
hsa-miR-4707-3p, hsa-miR-6805-5p, hsa-miR-1914-3p, hsa-miR-3190-3p, hsa-miR-573, hsa-miR-489-3p, hsa-miR-125b-1-3p, hsa-miR-6726-3p, hsa-miR-6864-5p, hsa-miR-3173-3p, hsa-miR-33b-3p, hsa-miR-302d-3p, hsa-miR-135a-5p, hsa-miR-4801, hsa-miR-4685-3p, hsa-miR-512-3p, hsa-miR-4453, hsa-miR-7847-3p, hsa-miR-7114-3p, hsa-miR-4740-3p, hsa-miR-6876-5p, hsa-miR-5692b, hsa-miR-6874-3p, hsa-miR-5087, hsa-miR-608,
hsa-miR-141-5p, hsa-miR-6870-3p, hsa-miR-329-3p, hsa-miR-4709-3p, hsa-miR-8084, hsa-miR-6878-5p, hsa-miR-1185-5p, hsa-miR-561-3p, hsa-miR-1265, hsa-miR-600, hsa-miR-6129, hsa-miR-4691-3p, hsa-miR-548b-3p, hsa-miR-4324, hsa-miR-371a-3p, hsa-miR-490-3p, hsa-miR-1470, hsa-miR-542-5p, hsa-miR-320c, hsa-miR-27a-3p, hsa-miR-6882-3p, hsa-miR-6887-3p, hsa-miR-3140-3p, hsa-miR-6773-3p, hsa-miR-320b,
hsa-miR-198, hsa-miR-892a, hsa-miR-4433a-3p, hsa-miR-4276, hsa-miR-764, hsa-miR-1181, hsa-miR-216a-3p, hsa-miR-216b-3p, hsa-miR-3611, hsa-miR-31-5p, hsa-miR-212-5p, hsa-miR-4284, hsa-miR-544a, hsa-miR-6746-5p, hsa-miR-4486, hsa-miR-548z, hsa-miR-429, hsa-miR-6131, hsa-miR-320a-3p, hsa-miR-6823-5p, hsa-miR-3074-5p, hsa-miR-6508-5p, hsa-miR-5682, hsa-let-7f-2-3p, hsa-miR-181b-2-3p,
hsa-miR-4746-3p, hsa-miR-4781-5p, hsa-miR-195-5p, hsa-miR-1288-3p, hsa-miR-186-3p, hsa-miR-3928-5p, hsa-miR-6757-3p, hsa-miR-589-3p, hsa-miR-8083, hsa-miR-4657, hsa-miR-718, hsa-miR-4664-5p, hsa-miR-1911-5p, hsa-miR-1303, hsa-miR-326, hsa-miR-4522, hsa-miR-4635, hsa-miR-577, hsa-miR-211-3p, hsa-miR-3941, hsa-miR-130a-5p, hsa-miR-596, hsa-miR-4421, hsa-miR-1306-5p, hsa-miR-3183,
hsa-miR-4485-5p, hsa-miR-513c-3p, hsa-miR-634, hsa-miR-6879-5p, hsa-miR-4670-5p, hsa-miR-488-3p, hsa-miR-6783-3p, hsa-miR-662, hsa-miR-515-3p, hsa-miR-6817-5p, hsa-miR-4783-3p, hsa-miR-4684-3p, hsa-miR-6513-5p, hsa-miR-3180-5p, hsa-miR-6763-5p, hsa-miR-527, hsa-miR-890, hsa-miR-542-3p, hsa-miR-6893-5p, hsa-miR-4529-3p, hsa-miR-15b-3p, hsa-miR-503-5p, hsa-miR-765, hsa-miR-4287, hsa-miR-6748-3p,
hsa-miR-371b-5p, hsa-miR-298, hsa-miR-6881-3p, hsa-miR-1266-5p, hsa-miR-670-3p, hsa-miR-1295b-5p, hsa-miR-320e, hsa-miR-548c-5p, hsa-miR-552-5p, hsa-miR-4772-3p, hsa-miR-7106-5p, hsa-miR-4755-3p, hsa-miR-3606-5p, hsa-miR-711, hsa-miR-501-3p, hsa-miR-3913-5p, hsa-miR-660-5p, hsa-miR-520e-3p, hsa-miR-200c-3p, hsa-miR-3921, hsa-miR-548x-3p, hsa-miR-2277-3p, hsa-miR-6878-3p, hsa-miR-4776-5p, hsa-miR-3689a-3p,
hsa-miR-615-5p, hsa-miR-4446-3p, hsa-miR-1321, hsa-miR-1915-3p, hsa-miR-4770, hsa-miR-5699-3p, hsa-miR-3918, hsa-miR-2276-5p, hsa-miR-4494, hsa-miR-6840-3p, hsa-miR-4462, hsa-miR-4480, hsa-miR-214-3p, hsa-miR-6124, hsa-miR-663a, hsa-miR-4749-3p, hsa-miR-194-3p, hsa-miR-6728-5p, hsa-miR-3937, hsa-miR-6788-3p, hsa-miR-328-5p, hsa-miR-3171, hsa-miR-4662a-3p, hsa-miR-125a-5p, hsa-miR-125b-2-3p,
hsa-miR-7157-5p, hsa-miR-6715b-5p, hsa-miR-155-5p, hsa-miR-188-3p, hsa-miR-205-5p, hsa-miR-759, hsa-miR-30a-3p, hsa-miR-17-3p, hsa-miR-3195, hsa-miR-493-5p, hsa-miR-660-3p, hsa-miR-6764-5p, hsa-miR-4495, hsa-miR-383-3p, hsa-miR-23a-3p, hsa-miR-6511b-3p, hsa-miR-3174, hsa-miR-5704, hsa-miR-1224-5p, hsa-miR-6754-5p, hsa-miR-6502-3p, hsa-miR-5008-5p, hsa-miR-4474-5p, hsa-miR-22-5p, hsa-miR-376c-3p,
hsa-miR-6884-5p, hsa-miR-570-3p, hsa-miR-3689c, hsa-miR-142-3p, hsa-miR-29a-3p, hsa-miR-4435, hsa-miR-1281, hsa-miR-4469, hsa-miR-545-5p, hsa-miR-214-5p, hsa-miR-665, hsa-miR-146a-3p, hsa-miR-5193, hsa-miR-6731-5p, hsa-miR-4725-3p, hsa-miR-4295, hsa-miR-4427, hsa-miR-30d-5p, hsa-miR-1206, hsa-miR-944, hsa-miR-6736-3p, hsa-miR-4466, hsa-miR-4753-5p, hsa-miR-4682, hsa-miR-5708,
hsa-let-7a-2-3p, hsa-miR-27b-5p, hsa-miR-144-5p, hsa-miR-6856-5p, hsa-miR-3126-3p, hsa-miR-3688-5p, hsa-miR-654-3p, hsa-miR-3187-5p, hsa-miR-3978, hsa-miR-4524b-3p, hsa-miR-372-5p, hsa-miR-548aj-3p, hsa-miR-208b-5p, hsa-miR-4684-5p, hsa-miR-5589-3p, hsa-miR-6864-3p, hsa-miR-5090, hsa-miR-1183, hsa-miR-3177-5p, hsa-miR-6507-3p, hsa-miR-375-3p, hsa-miR-6812-5p, hsa-miR-3185, hsa-miR-4499, hsa-miR-500b-5p,
hsa-miR-6779-3p, hsa-miR-1224-3p, hsa-miR-7158-3p, hsa-miR-4537, hsa-miR-7844-5p, hsa-miR-4525, hsa-miR-6754-3p, hsa-miR-1199-5p, hsa-miR-6845-3p, hsa-miR-4747-5p, hsa-miR-6511a-5p, hsa-miR-342-3p, hsa-miR-501-5p, hsa-miR-381-3p, hsa-miR-921, hsa-miR-26b-3p, hsa-miR-514a-5p, hsa-miR-342-5p, hsa-miR-5010-5p, hsa-miR-6758-5p, hsa-miR-345-5p, hsa-miR-1246, hsa-miR-1185-2-3p, hsa-miR-3689f, hsa-miR-107,
hsa-miR-1225-3p, hsa-miR-4713-5p, hsa-miR-548f-5p, hsa-miR-519e-5p, hsa-miR-7856-5p, hsa-miR-646, hsa-miR-4731-3p, hsa-miR-3163, hsa-miR-5579-5p, hsa-miR-769-3p, hsa-miR-421, hsa-miR-6894-5p, hsa-miR-552-3p, hsa-miR-1295b-3p, hsa-miR-4516, hsa-miR-4285, hsa-miR-1279, hsa-miR-6073, hsa-miR-4474-3p, hsa-miR-4303, hsa-miR-3135b, hsa-miR-410-5p, hsa-miR-340-3p, hsa-miR-3664-3p, hsa-miR-494-3p,
hsa-miR-761, hsa-miR-6499-3p, hsa-miR-3605-5p, hsa-miR-485-5p, hsa-miR-7159-3p, hsa-miR-1208, hsa-miR-5196-5p, hsa-miR-532-3p, hsa-miR-4680-5p, hsa-miR-373-3p, hsa-miR-3680-3p, hsa-miR-6890-3p, hsa-miR-6824-3p, hsa-miR-6794-5p, hsa-miR-4794, hsa-miR-486-5p, hsa-miR-6809-3p, hsa-miR-4519, hsa-miR-5011-5p, hsa-miR-6783-5p, hsa-miR-1266-3p, hsa-miR-6744-3p, hsa-miR-93-5p, hsa-miR-4698, hsa-miR-3925-5p,
hsa-miR-374a-3p, hsa-miR-6862-5p, hsa-miR-6834-5p, hsa-miR-6779-5p, hsa-miR-5190, hsa-miR-4633-3p, hsa-miR-4269, hsa-miR-412-3p, hsa-miR-942-5p, hsa-miR-4757-5p, hsa-miR-891a-3p, hsa-miR-6768-3p, hsa-miR-1238-3p, hsa-miR-3167, hsa-miR-1233-3p, hsa-miR-203a-3p, hsa-miR-432-5p, hsa-miR-1252-3p, hsa-miR-130a-3p, hsa-miR-661, hsa-miR-8067, hsa-miR-192-3p, hsa-miR-3065-5p, hsa-miR-6515-5p, hsa-miR-1182,
hsa-miR-4253, hsa-miR-548ar-3p, hsa-miR-6813-5p, hsa-miR-6086, hsa-miR-3675-5p, hsa-miR-6735-5p, hsa-miR-526b-5p, hsa-miR-620, hsa-miR-6889-5p, hsa-miR-6807-5p, hsa-miR-6500-3p, hsa-miR-7515, hsa-miR-1253, hsa-miR-541-5p, hsa-miR-382-5p, hsa-miR-580-3p, hsa-miR-1283, hsa-miR-8052, hsa-miR-1278, hsa-miR-1237-5p, hsa-miR-193b-3p, hsa-miR-3192-3p, hsa-miR-6088, hsa-miR-4697-5p, hsa-miR-324-5p,
hsa-miR-4659b-5p, hsa-miR-4701-3p, hsa-miR-760, hsa-miR-4530, hsa-miR-658, hsa-miR-302b-3p, hsa-miR-19b-3p, hsa-miR-1269a, hsa-miR-451a, hsa-miR-6868-3p, hsa-miR-6767-3p, hsa-miR-4524a-5p, hsa-miR-603, hsa-miR-6812-3p, hsa-miR-1178-3p, hsa-miR-4795-5p, hsa-miR-4266, hsa-miR-6892-3p, hsa-miR-125a-3p, hsa-miR-4789-3p, hsa-miR-6747-3p, hsa-miR-7113-3p, hsa-miR-892c-3p, hsa-miR-7705, hsa-miR-1205,
hsa-miR-6731-3p, hsa-miR-6872-3p, hsa-miR-616-3p, hsa-miR-4668-5p, hsa-miR-892b, hsa-miR-4782-5p, hsa-miR-30b-3p, hsa-miR-6765-3p, hsa-miR-8055, hsa-miR-6752-5p, hsa-miR-22-3p, hsa-miR-548x-5p, hsa-miR-6871-3p, hsa-miR-133a-3p, hsa-miR-3616-3p, hsa-miR-6819-5p, hsa-miR-196b-5p, hsa-miR-448, hsa-miR-410-3p, hsa-miR-2682-3p, hsa-miR-4430, hsa-miR-6866-5p, hsa-miR-6501-3p, hsa-miR-7154-5p, hsa-miR-541-3p,
hsa-miR-153-3p, hsa-miR-4796-3p, hsa-miR-3914, hsa-miR-3928-3p, hsa-miR-33b-5p, hsa-miR-3714, hsa-miR-411-5p, hsa-miR-20b-5p, hsa-miR-6883-5p, hsa-miR-4538, hsa-miR-6891-3p, hsa-miR-4675, hsa-miR-6846-5p, hsa-miR-4638-5p, hsa-miR-7702, hsa-miR-3121-3p, hsa-miR-4286, hsa-miR-6786-3p, hsa-miR-6852-5p, hsa-miR-3927-3p, hsa-miR-6071, hsa-miR-3186-5p, hsa-miR-924, hsa-miR-4672, hsa-miR-6787-5p,
hsa-miR-134-3p, hsa-miR-548b-5p, hsa-miR-516b-5p, hsa-miR-4676-3p, hsa-miR-6740-3p, hsa-miR-4786-5p, hsa-miR-6811-3p, hsa-miR-3646, hsa-miR-548ap-3p, hsa-miR-548a-5p, hsa-miR-3679-5p, hsa-miR-4481, hsa-miR-31-3p, hsa-miR-6516-5p, hsa-miR-1912-3p, hsa-miR-1343-5p, hsa-miR-506-3p, hsa-miR-499b-3p, hsa-miR-4502, hsa-miR-6072, hsa-miR-548ae-3p, hsa-miR-20a-5p, hsa-miR-30c-2-3p, hsa-miR-450b-5p, hsa-let-7i-5p,
hsa-miR-3162-5p, hsa-miR-203a-5p, hsa-miR-3139, hsa-miR-450a-1-3p, hsa-miR-1304-3p, hsa-miR-8064, hsa-miR-550a-3-5p, hsa-miR-6837-5p, hsa-miR-3920, hsa-miR-6839-5p, hsa-miR-200b-3p, hsa-miR-654-5p, hsa-miR-4721, hsa-miR-139-5p, hsa-miR-455-3p, hsa-miR-6827-5p, hsa-miR-1250-3p, hsa-miR-30c-5p, hsa-miR-610, hsa-miR-556-5p, hsa-miR-98-5p, hsa-miR-26b-5p, hsa-miR-3960, hsa-miR-648, hsa-miR-4511,
hsa-miR-1277-5p, hsa-miR-7845-5p, hsa-miR-8485, hsa-miR-548bb-5p, hsa-miR-18a-5p, hsa-miR-1247-3p, hsa-miR-149-3p, hsa-miR-4293, hsa-miR-432-3p, hsa-miR-5002-5p, hsa-miR-380-3p, hsa-miR-708-5p, hsa-miR-6828-5p, hsa-miR-34b-5p, hsa-miR-203b-3p, hsa-miR-7704, hsa-miR-6504-3p, hsa-miR-6795-3p, hsa-miR-302c-3p, hsa-miR-4651, hsa-miR-6873-3p, hsa-miR-4633-5p, hsa-miR-193b-5p, hsa-miR-4278, hsa-miR-6739-5p,
hsa-let-7f-1-3p, hsa-miR-4496, hsa-miR-4297, hsa-miR-3160-3p, hsa-miR-3659, hsa-miR-4700-5p, hsa-miR-423-5p, hsa-miR-6749-5p, hsa-miR-4703-5p, hsa-let-7c-5p, hsa-miR-126-3p, hsa-miR-3686, hsa-miR-7111-3p, hsa-miR-4659b-3p, hsa-miR-4748, hsa-miR-484, hsa-miR-557, hsa-miR-4666b, hsa-miR-450b-3p, hsa-miR-2114-5p, hsa-miR-1299, hsa-miR-4316, hsa-miR-373-5p, hsa-miR-586, hsa-miR-4706,
hsa-miR-3150a-3p, hsa-miR-876-5p, hsa-miR-641, hsa-miR-4776-3p, hsa-miR-3175, hsa-miR-5698, hsa-miR-8089, hsa-miR-3162-3p, hsa-miR-3940-3p, hsa-miR-5680, hsa-let-7g-3p, hsa-miR-640, hsa-miR-449a, hsa-miR-376a-3p, hsa-miR-4667-3p, hsa-miR-4739, hsa-miR-1249-5p, hsa-miR-548d-3p, hsa-miR-4741, hsa-miR-520h, hsa-miR-23c, hsa-miR-4251, hsa-miR-1291, hsa-miR-6873-5p, hsa-miR-4282,
hsa-miR-301b-5p, hsa-miR-129-5p, hsa-miR-490-5p, hsa-miR-4429, hsa-miR-1343-3p, hsa-miR-136-5p, hsa-miR-4795-3p, hsa-miR-206, hsa-miR-6735-3p, hsa-miR-4797-5p, hsa-miR-4264, hsa-miR-335-5p, hsa-miR-520d-5p, hsa-miR-6077, hsa-miR-4643, hsa-miR-7162-3p, hsa-miR-624-3p, hsa-miR-5006-3p, hsa-miR-6843-3p, hsa-miR-548h-3p, hsa-miR-2116-5p, hsa-miR-548ak, hsa-miR-124-3p, hsa-miR-3176, hsa-miR-766-5p,
hsa-miR-4646-3p, hsa-miR-6762-5p, hsa-miR-676-5p, hsa-miR-6858-5p, hsa-miR-1255b-5p, hsa-miR-4674, hsa-miR-365b-5p, hsa-miR-3934-5p, hsa-miR-4671-5p, hsa-miR-6808-5p, hsa-miR-4658, hsa-miR-29a-5p, hsa-miR-4493, hsa-miR-4804-3p, hsa-miR-6874-5p, hsa-miR-939-3p, hsa-miR-518a-5p, hsa-miR-670-5p, hsa-miR-510-3p, hsa-miR-6805-3p, hsa-miR-548p, hsa-miR-4256, hsa-miR-202-3p, hsa-miR-550b-2-5p, hsa-miR-3926,
hsa-miR-6802-3p, hsa-miR-938, hsa-miR-4283, hsa-miR-645, hsa-miR-544b, hsa-miR-513a-5p, hsa-miR-548o-5p, hsa-miR-5584-5p, hsa-miR-6775-3p, hsa-miR-4677-5p, hsa-miR-4649-5p, hsa-miR-433-3p, hsa-miR-378g, hsa-miR-548ab, hsa-miR-1249-3p, hsa-miR-4434, hsa-miR-4454, hsa-miR-939-5p, hsa-miR-548n, hsa-miR-4717-5p, hsa-miR-6757-5p, hsa-miR-1244, hsa-miR-631, hsa-miR-4298, hsa-miR-208a-5p,
hsa-miR-7855-5p, hsa-miR-6806-5p, hsa-miR-4428, hsa-miR-4271, hsa-miR-6859-5p, hsa-miR-4307, hsa-miR-5582-5p, hsa-miR-3913-3p, hsa-miR-571, hsa-miR-92b-3p, hsa-miR-6751-5p, hsa-miR-1255b-2-3p, hsa-miR-1273h-3p, hsa-miR-623, hsa-miR-19a-3p, hsa-miR-30d-3p, hsa-miR-588, hsa-miR-1245b-5p, hsa-miR-3150b-3p, hsa-miR-9-3p, hsa-miR-1297, hsa-miR-6806-3p, hsa-miR-4768-5p, hsa-miR-4524b-5p, hsa-miR-4445-5p,
hsa-miR-6074, hsa-miR-4482-3p, hsa-miR-4443, hsa-miR-1471, hsa-miR-6866-3p, hsa-miR-7850-5p, hsa-miR-6716-5p, hsa-miR-449b-5p, hsa-miR-7111-5p, hsa-miR-3130-3p, hsa-miR-6801-3p, hsa-miR-4723-5p, hsa-miR-4666a-3p, hsa-miR-25-5p, hsa-miR-6854-5p, hsa-miR-6851-5p, hsa-miR-574-5p, hsa-miR-6501-5p, hsa-miR-30a-5p, hsa-miR-6079, hsa-miR-1285-3p, hsa-miR-6875-3p, hsa-miR-4755-5p, hsa-miR-6793-3p, hsa-miR-615-3p,
hsa-miR-3191-5p, hsa-miR-4438, hsa-miR-516a-5p, hsa-miR-8065, hsa-let-7e-5p, hsa-miR-4662a-5p, hsa-miR-4279, hsa-miR-4712-3p, hsa-miR-3606-3p, hsa-miR-6085, hsa-miR-4803, hsa-miR-3164, hsa-miR-4780, hsa-miR-766-3p, hsa-miR-3192-5p, hsa-miR-3617-5p, hsa-miR-4749-5p, hsa-miR-302c-5p, hsa-miR-6804-3p, hsa-miR-3199, hsa-miR-6509-5p, hsa-miR-514a-3p, hsa-miR-181b-5p, hsa-miR-7157-3p, hsa-miR-6750-5p,
hsa-miR-4535, hsa-miR-218-1-3p, hsa-miR-6880-3p, hsa-miR-548d-5p, hsa-miR-4760-3p, hsa-miR-6715a-3p, hsa-miR-4291, hsa-miR-372-3p, hsa-miR-4691-5p, hsa-miR-6771-5p, hsa-miR-3153, hsa-miR-504-3p, hsa-miR-564, hsa-miR-297, hsa-miR-548au-5p, hsa-miR-518c-5p, hsa-miR-3120-3p, hsa-miR-1269b, hsa-miR-668-5p, hsa-miR-3124-3p, hsa-miR-6514-3p, hsa-miR-3689b-3p, hsa-miR-7843-5p, hsa-miR-2113, hsa-miR-6741-3p,
hsa-miR-5701, hsa-miR-7156-3p, hsa-miR-5583-5p, hsa-miR-7703, hsa-miR-4722-3p, hsa-miR-1202, hsa-miR-1226-3p, hsa-miR-885-3p, hsa-miR-4732-5p, hsa-miR-3188, hsa-miR-627-3p, hsa-miR-6784-3p, hsa-miR-296-3p, hsa-miR-338-3p, hsa-miR-6734-5p, hsa-miR-4764-5p, hsa-miR-98-3p, hsa-miR-132-3p, hsa-miR-6511a-3p, hsa-miR-4743-3p, hsa-miR-4687-3p, hsa-miR-6826-3p, hsa-miR-507, hsa-miR-2467-3p, hsa-miR-3662,
hsa-miR-32-5p, hsa-miR-21-5p, hsa-miR-520d-3p, hsa-miR-1260a, hsa-miR-125b-5p, hsa-miR-148a-3p, hsa-miR-150-5p, hsa-let-7g-5p, hsa-miR-143-5p, hsa-miR-185-3p, hsa-miR-3184-5p, hsa-miR-578, hsa-miR-4728-5p, hsa-miR-548t-3p, hsa-miR-3940-5p, hsa-miR-4465, hsa-miR-205-3p, hsa-miR-4703-3p, hsa-miR-7155-5p, hsa-miR-4693-3p, hsa-miR-2116-3p, hsa-miR-4470, hsa-miR-218-5p, hsa-miR-6778-3p, hsa-miR-4756-5p,
hsa-miR-6830-5p, hsa-miR-5685, hsa-miR-1228-3p, hsa-miR-548e-5p, hsa-miR-6506-5p, hsa-miR-497-3p, hsa-miR-384, hsa-miR-5189-3p, hsa-miR-127-5p, hsa-miR-3148, hsa-miR-93-3p, hsa-miR-1180-5p, hsa-miR-3157-5p, hsa-miR-885-5p, hsa-miR-548ah-3p, hsa-miR-5585-3p, hsa-miR-6810-3p, hsa-miR-6842-5p, hsa-miR-1251-3p, hsa-miR-30e-3p, hsa-miR-5004-5p, hsa-miR-4714-3p, hsa-miR-4500, hsa-miR-95-5p, hsa-miR-6815-3p,
hsa-miR-548o-3p, hsa-miR-873-5p, hsa-miR-1200, hsa-miR-181a-5p, hsa-miR-4763-3p, hsa-miR-598-3p, hsa-miR-487b-3p, hsa-miR-184, hsa-miR-3149, hsa-miR-6785-5p, hsa-miR-6833-3p, hsa-miR-6780b-3p, hsa-miR-5693, hsa-miR-6512-3p, hsa-miR-339-5p, hsa-miR-6749-3p, hsa-miR-3689d, hsa-miR-1976, hsa-miR-215-5p, hsa-miR-190a-3p, hsa-miR-6720-5p, hsa-miR-1537-5p, hsa-miR-7156-5p, hsa-miR-6089, hsa-miR-4689,
hsa-miR-8081, hsa-miR-582-3p, hsa-miR-5197-5p, hsa-miR-4436b-5p, hsa-miR-7110-3p, hsa-miR-15a-3p, hsa-miR-6849-3p, hsa-miR-4791, hsa-miR-4742-3p, hsa-miR-302f, hsa-miR-3689b-5p, hsa-miR-5004-3p, hsa-miR-7151-3p, hsa-miR-4267, hsa-miR-7-5p, hsa-miR-5586-5p, hsa-miR-4507, hsa-miR-6130, hsa-miR-367-5p, hsa-miR-4685-5p, hsa-miR-6775-5p, hsa-miR-1290, hsa-miR-8073, hsa-miR-379-3p, hsa-miR-3142,
hsa-miR-618, hsa-miR-6792-3p, hsa-miR-3922-3p, hsa-miR-6869-5p, hsa-miR-4719, hsa-miR-148b-3p, hsa-miR-133a-5p, hsa-miR-5196-3p, hsa-miR-7851-3p
